# Ubiquinone

Organism: Homo sapiens
Source: Harmonizome dataset CTD Gene-Chemical Interactions
Set type: chemical
Association: gene-chemical associations by manual literature curation
Measurement: association by literature curation

Genes (11):
- NOS3 (nitric oxide synthase 3)
- CXCL8 (C-X-C motif chemokine ligand 8)
- IL1B (interleukin 1 beta)
- PARP1 (poly(ADP-ribose) polymerase 1)
- ALAD (aminolevulinate dehydratase)
- CAT (catalase)
- COQ8A (coenzyme Q8A)
- PPARA (peroxisome proliferator activated receptor alpha)
- DHODH (dihydroorotate dehydrogenase (quinone))
- IL6 (interleukin 6)
- TNF (tumor necrosis factor)

Link: http://ctdbase.org/detail.go?type=chem&acc=D014451
